# iron import into the mitochondrion

Organism: Rattus norvegicus
Source: Gene Ontology annotations
Aspect: biological process
Evidence codes: IBA biological aspect of ancestor; IMP mutant phenotype; ISO sequence orthology

The process in which iron is transported from the cytosol into the mitochondrial matrix.

Genes annotated directly (4):
- Slc25a28 (solute carrier family 25 member 28): involved in, IBA
- Hif1a (hypoxia inducible factor 1 subunit alpha): involved in, IMP PMID:26071548
- Fxn (frataxin): involved in, IMP PMID:26071548
- Slc25a37 (solute carrier family 25 member 37): involved in, IBA; ISO

Identifier: GO:0048250
Synonyms: mitochondrial iron cation transmembrane transport; mitochondrial iron transport
Parent terms: is a iron ion transmembrane transport
